Organism: Schizosaccharomyces pombe
Source: PomBase single-locus phenotype annotations

Genes whose perturbation gives this phenotype (4):
- alp16 (gamma tubulin complex GCP6 subunit Alp16): alp16delta (deletion, microscopy) PMID:35622906
- dma1 (mitotic spindle checkpoint ubiquitin ligase Dma1): dma1delta (deletion, microscopy) PMID:20826461
- cdc11 (SIN component scaffold protein cdc11): cdc11-S5A (amino_acid_mutation, Not assayed or wild type, microscopy) PMID:22419817
- gfh1 (gamma tubulin complex GCP4 subunit Gfh1): gfh1delta (deletion, microscopy) PMID:35622906

Further genes annotated to more specific terms (16):
spg1, sid1, alp4, par1, byr4, ppa3, csc3, etd1, csc2, plo1, csc4, sid2, cdc16, clp1, paa1, csc1

Phenotype: abnormal asymmetric protein localization, with protein localized to both mitotic spindle pole bodies
A cell phenotype observed in the vegetative growth phase of the life cycle in which the preferential localization of a protein to either the old or new spindle pole body is abnormal.
Identifier: FYPO:0001874
Synonyms: abnormal asymmetric protein localisation to old or new mitotic spindle pole body; abnormal asymmetric protein localization to old or new mitotic SPB; abnormal asymmetric protein localization to old or new mitotic spindle pole body; abnormal asymmetric protein localization to old or new mitotic spindle pole body during vegetative growth; abnormal occurrence of normally asymmetric protein localization to old or new mitotic spindle pole body
Parent terms: is a abnormal protein localization to mitotic spindle pole body
Child terms with annotated genes: decreased asymmetric protein localization, with protein localized to both mitotic spindle pole bodies (17)
